microRNA set: GAAUUGC
Species: Mus musculus
Database: miEAA, miRBase Seed family mature

microRNAs (1):
- mmu-miR-219b-3p
